Organism: Mus musculus
Source: Mouse Genome Informatics, Mammalian Phenotype annotations of single-gene genotypes

Genes whose perturbation gives this phenotype (1):
- Bdnf (brain derived neurotrophic factor): Bdnf<tm1(Ntf3)Pern>/Bdnf<tm1(Ntf3)Pern> PMID:12620975

Further genes annotated to more specific terms (6):
Dst, Entpd2, Ngfr, Pou2f3, Sox2, Wnt10a

Phenotype: abnormal gustatory system morphology
any structural anomaly of the organs involved in taste
Identifier: MP:0005500
Parent terms: is a taste/olfaction phenotype
Child terms with annotated genes: abnormal taste bud morphology (7)
